GO Molecular Function Annotations 2015
Organism: Homo sapiens
Source: Harmonizome

GCG (glucagon receptor binding; Interacting selectively and non-covalently with a glucagon receptor. (Gene Ontology, GO_0031769))
ADK (adenosine kinase activity; Catalysis of the reaction: ATP + adenosine = ADP + AMP. (Gene Ontology, GO_0004001))
CEMIP, CLTA, CLTB, LDLR, PICALM (clathrin heavy chain binding; Interacting selectively and non-covalently with a clathrin heavy chain. (Gene Ontology, GO_0032050))
CUL3, KLHL17 (poz domain binding; Interacting selectively and non-covalently with a POZ (poxvirus and zinc finger) domain of a protein, a protein-protein interaction domain found in many transcription factors. (Gene Ontology, GO_0031208))
CXCR4, IQGAP3, MYH8, MYOC (myosin light chain binding; Interacting selectively and non-covalently with a light chain of a myosin complex. (Gene Ontology, GO_0032027))
PPARD (linoleic acid binding; Interacting selectively and non-covalently with linoleic acid, the 18-carbon unsaturated fatty acid (9Z,12Z)-octadeca-9,12-dienoic acid. (Gene Ontology, GO_0070539))
ERCC3, HSP90AB1, SAMHD1, ST13, TREX1 (purine deoxyribonucleotide binding; Interacting selectively and non-covalently with a purine deoxyribonucleotide, any compound consisting of a purine deoxyribonucleoside that is esterified with (ortho)phosphate or an oligophosphate at any hydroxyl group on the deoxyribose moiety. (Gene Ontology, GO_0032554))
EIF4E (eukaryotic initiation factor 4g binding; Interacting selectively and non-covalently with eukaryotic initiation factor 4G, a polypeptide factor involved in the initiation of ribosome-mediated translation. (Gene Ontology, GO_0031370))
ACE, AGTR1 (bradykinin receptor binding; Interacting selectively and non-covalently with a bradykinin receptor. (Gene Ontology, GO_0031711))
HLA-F, TAP1, TAP2, TAPBP (tap1 binding; Interacting selectively and non-covalently with the TAP1 subunit of TAP (transporter associated with antigen processing) protein. (Gene Ontology, GO_0046978))
TCF4 (tfiib-class transcription factor binding; Interacting selectively and non-covalently with a basal RNA polymerase II transcription factor of the TFIIB class, one of the factors involved in formation of the preinitiation complex (PIC) by RNA polymerase II and defined as a basal or general transcription factor. (Gene Ontology, GO_0001093))
ERCC3, HSP90AB1, ST13 (datp binding; Interacting selectively and non-covalently with dATP, deoxyadenosine triphosphate. (Gene Ontology, GO_0032564))
CA3, P2RX2, SLC11A2, SLC24A2 (nickel cation binding; Interacting selectively and non-covalently with nickel (Ni) cations. (Gene Ontology, GO_0016151))
ADRA2A, ADRB1, ADRB2, ADRB3 (norepinephrine binding; Interacting selectively and non-covalently with norepinephrine, (3,4-dihydroxyphenyl-2-aminoethanol), a hormone secreted by the adrenal medulla and a neurotransmitter in the sympathetic peripheral nervous system and in some tracts of the CNS. It is also the biosynthetic precursor of epinephrine. (Gene Ontology, GO_0051380))
FASN, MCAT (malonyltransferase activity; Catalysis of the transfer of a malonyl (HOOC-CH2-CO-) group to an acceptor molecule. (Gene Ontology, GO_0016420))
NR0B1 (dna hairpin binding; Interacting selectively and non-covalently with DNA containing a hairpin. A hairpin structure forms when a DNA strand folds back on itself and intrachain base pairing occurs between inverted repeat sequences. (Gene Ontology, GO_0032448))
APRT, DPYS, PNP, PYGL (nucleobase binding; Interacting selectively and non-covalently with a nucleobase, any of a class of pyrmidines or purines, organic nitrogenous bases. (Gene Ontology, GO_0002054))
KLHL20 (interferon-gamma binding; Interacting selectively and non-covalently with interferon-gamma. Interferon gamma is the only member of the type II interferon found so far. (Gene Ontology, GO_0019964))
CPTP (ceramide 1-phosphate binding; Interacting selectively and non-covalently with ceramide 1-phosphate. (Gene Ontology, GO_1902387))
ATP1A1, CAPN3, PDXK, SCN9A, SLC24A2, SLC34A2 (sodium ion binding; Interacting selectively and non-covalently with sodium ions (Na+). (Gene Ontology, GO_0031402))
HDAC2, TRIM28 (krueppel-associated box domain binding; Interacting selectively and non-covalently with a Krueppel-associated box (KRAB) domain of a protein. The approximately 75 amino acid KRAB domain is enriched in charged amino acids, and is found in the N-terminal regions of many zinc finger-containing transcription factors. (Gene Ontology, GO_0035851))
HSD17B10 (cholate 7-alpha-dehydrogenase activity; Catalysis of the reaction: cholate + NAD(+) = 3alpha,12alpha-dihydroxy-7-oxo-5beta-cholanate + H(+) + NADH. (Gene Ontology, GO_0008709))
IDNK (gluconokinase activity; Catalysis of the reaction: D-gluconate + ATP = 6-phospho-D-gluconate + ADP + 2 H(+). (Gene Ontology, GO_0046316))
PMM1, PMM2 (phosphomannomutase activity; Catalysis of the reaction: alpha-D-mannose 1-phosphate = D-mannose 6-phosphate. (Gene Ontology, GO_0004615))
IL3, RNF41 (interleukin-3 receptor binding; Interacting selectively and non-covalently with the interleukin-3 receptor. (Gene Ontology, GO_0005135))
EP300, HNRNPA2B1, PRPF8, RBM4, SOX9 (pre-mrna intronic binding; Interacting selectively and non-covalently with an intronic sequence of a pre-messenger RNA (pre-mRNA). (Gene Ontology, GO_0097157))
CD1A, CD1B, CD1C, CD1D, CD1E (endogenous lipid antigen binding; Interacting selectively and non-covalently with an endogenous cellular lipid antigen. (Gene Ontology, GO_0030883))
HEYL (af-1 domain binding; Interacting selectively and non-covalently with the AF-1 domain of a protein, a ligand-independent transactivation domain which is required for the full transcriptional activity of the receptor. (Gene Ontology, GO_0050683))
RPGRIP1L (thromboxane a2 receptor binding; Interacting selectively and non-covalently with a thromboxane A2 receptor. (Gene Ontology, GO_0031870))
CD14, LBP, TLR2, TREM2 (lipoteichoic acid binding; Interacting selectively and non-covalently with lipoteichoic acid. (Gene Ontology, GO_0070891))
